# erlin2

Organism: Homo sapiens
Source: Harmonizome dataset GeneRIF Biological Term Annotations
Set type: biological term
Association: gene-biological term associations from literature-supported statements describing functions of genes
Measurement: association by literature curation

ER lipid raft associated 2. This gene encodes a member of the SPFH domain-containing family of lipid raft-associated proteins. The encoded protein is localized to lipid rafts of the endoplasmic reticulum and plays a critical role in inositol 1,4,5-trisphosphate (IP3) signaling by mediating ER-associated degradation of activated IP3 receptors. Mutations in this gene are a cause of spastic paraplegia-18 (SPG18). Alternatively spliced transcript variants encoding multiple isoforms have been observed for this gene. [provided by RefSeq, Feb 2012] (NCBI Entrez Gene Database, 11160)

Genes (3):
- ERLIN1 (ER lipid raft associated 1)
- ERLIN2 (ER lipid raft associated 2)
- SREBF1 (sterol regulatory element binding transcription factor 1)
